Organism: Homo sapiens
Source: Enrichr library PFOCR Pathways 2023
Set type: genes read from a pathway figure of a published paper
Resource: https://pfocr.wikipathways.org/

Genes (20):
HMGB1 TYK2 CXCL11 CXCR3 FAS CSF2RB NLRP3 JAK2 CD4 STAT3 JAK1 STAT1 STAT2 IFNG IL2RA STAT5A CSF2RBP1 JAK3 FOXD3 CSF2RA

Gene set: PMC7268158 F2
Study: PMC7268158
